protein localization to Cajal body (GO:1904867)
Homo sapiens, miEAA, GO Annotations indirect mature

microRNAs (3):
hsa-miR-106b-3p, hsa-miR-124-3p, hsa-miR-455-3p
